# Cancer stem cell, Kidney

Organism: Homo sapiens
Source: CellMarker 2.0
Tissue: Kidney
Condition: normal

Marker genes (1):
- PROM1 (prominin 1): reported as CD133; experiment (PMID 23840432)

Papers: hypoxia-inducible factors activate CD133 promoter through ETS family transcription factors. PloS one 2013 (PMID 23840432)
